Organism: Homo sapiens
Source: Enrichr library lncHUB lncRNA Co-Expression
Set type: genes whose expression correlates most with the named gene across public RNA-seq samples
Resource: https://amp.pharm.mssm.edu/lnchub/

Genes (100):
ACCSL, ADAM30, ANKRD53, ART5, C20orf173, CABLES1, CATSPER4, CBLL2, CCT8L2, CRX, CST8, CYLC2, DAOA, DEFB116, DEFB118, DIPK1B, DKKL1, DUSP21, EXD1, FAM221B, FAM53B, GAPDHS, GJD4, GLT6D1, GOLGA6A,
GOLGA6B, GOLGA6C, GOLGA6D, GOLGA8F, GOLGA8G, GSTT4, HSFX1, HSFX2, HSPB2, KRTAP6-3, LNP1, LRRN4CL, LYPD4, MGAT4D, NFILZ, OR10G3, OR10J5, OR10K1, OR10K2, OR10P1, OR10W1, OR1A1, OR1A2, OR1K1, OR1N2,
OR2AT4, OR2B11, OR2B3, OR2F2, OR2M7, OR2T27, OR2T3, OR2T34, OR2T7, OR2Z1, OR4C5, OR4D11, OR4D5, OR4D9, OR4K2, OR51V1, OR52B2, OR5A1, OR5AP2, OR5BS1, OR5C1, OR5W2, OR6Q1, OR6S1, OR6Y1,
OR8K1, OR9Q1, PCDHB1, PNMA3, PNMA6A, PRAMEF18, PROP1, SLC19A4P, SLC35G3, SLC35G4, SLC35G5, SLC36A3, SPATA3, SPATA31A1, SPATA31A7, SPMAP1, SUN5, TAAR5, TEX54, TMEM225, TMPRSS12, TRAPPC9, TRIM75, ZCCHC13, ZIM3

Set: LINC01646
